# myeloid progenitor cell differentiation

Organism: Bos taurus
Source: Gene Ontology annotations
Aspect: biological process
Evidence codes: ISS sequence or structural similarity

The process in which a precursor cell type acquires the specialized features of a myeloid progenitor cell. Myeloid progenitor cells include progenitor cells for any of the myeloid lineages.

Genes annotated directly (1):
- MLF1 (myeloid leukemia factor 1): involved in, ISS

Identifier: GO:0002318
Parent terms: is a hematopoietic progenitor cell differentiation
